negative regulation of cation transmembrane transport
Mus musculus, Gene Ontology annotations

Any process that stops, prevents or reduces the frequency, rate or extent of cation transmembrane transport.

Identifier: GO:1904063
Synonyms: down regulation of cation transmembrane transport; down-regulation of cation transmembrane transport; downregulation of cation transmembrane transport
Parent terms: is a negative regulation of monoatomic ion transmembrane transport; is a regulation of monoatomic cation transmembrane transport
Regulates: negatively regulates monoatomic cation transmembrane transport
Child terms with annotated genes: negative regulation of iron ion transmembrane transport (5); negative regulation of zinc ion transmembrane transport (2); negative regulation of potassium ion transmembrane transport (25); negative regulation of sodium ion transmembrane transport (9); negative regulation of calcium ion transmembrane transport (52)
Aspect: biological process
Evidence codes: IEA electronic annotation; ISO sequence orthology

Genes annotated directly (1):
- Mmp9 (matrix metallopeptidase 9): involved in, IEA; ISO

Further genes annotated to more specific terms (88):
Agrn, Ahr, Akt1, Ank3, Arln, Atp1a2, Atp7a, Bcl2, Bin1, Cab39, Cabp1, Cacna1f, Cacnb3, Calca, Calm1, Calm2, Calm3, Camk2d, Cav1, Cav3, Cbarp, Commd1, Crbn, Drd3, Dysf,
Epo, Erln, Fbxo11, Fcrl5, Fgf12, Fkbp1b, Fmr1, Fxyd2, Gpr35, Gsto1, Hamp, Hamp2, Iscu, Kcnab1, Kcne1, Kcne2, Kcne3, Kcne5, Kcnh2, Kcnq1, Kcnrg, Kel, Map3k7, Mcub, Mrln,
Mtnr1b, Nedd4, Nedd4l, Nos1, Ntsr1, Oprl1, Osr1, Pcsk9, Pik3c2a, Pkd2, Pln, Ppp3ca, Ppp3cb, Ppp3cc, Ppp3r1, Ppp3r2, Prkce, Pten, Ptger3, Rem1, Rgs4, Sestd1, Slc30a1, Sln, Snx27,
Stk39, Tgfb1, Tgfb2, Tlr9, Tmbim6, Trdn, Ubqln1, Ubr3, Ucp2, Vdac1, Wwp2, Ywhae, Zfas1
